tRNA aminoacylation
Sus scrofa, Gene Ontology annotations

The chemical reactions and pathways by which the various amino acids become bonded to their corresponding tRNAs. The most common route for synthesis of aminoacyl tRNA is by the formation of an ester bond between the 3'-hydroxyl group of the most 3' adenosine of the tRNA and the alpha carboxylic acid group of an amino acid, usually catalyzed by the cognate aminoacyl-tRNA ligase. A given aminoacyl-tRNA ligase aminoacylates all species of an isoaccepting group of tRNA molecules.

Identifier: GO:0043039
Synonyms: aminoacyl-tRNA biosynthesis; aminoacyl-tRNA biosynthetic process; tRNA charging
Parent terms: is a tRNA metabolic process; is a amino acid activation
Child terms with annotated genes: tRNA aminoacylation for protein translation (42); glutaminyl-tRNAGln biosynthesis via transamidation (3)
Aspect: biological process
Evidence codes: IEA electronic annotation

Genes annotated directly: involved in, IEA (12):
- AARS1 (alanyl-tRNA synthetase 1)
- AARS2 (alanyl-tRNA synthetase 2, mitochondrial)
- AARSD1 (alanyl-tRNA synthetase domain containing 1)
- DARS2 (aspartyl-tRNA synthetase 2, mitochondrial)
- EARS2 (glutamyl-tRNA synthetase 2, mitochondrial)
- EPRS1 (glutamyl-prolyl-tRNA synthetase 1)
- FARS2 (phenylalanyl-tRNA synthetase 2, mitochondrial)
- FARSA (phenylalanyl-tRNA synthetase subunit alpha)
- QARS1 (glutaminyl-tRNA synthetase 1)
- TARS1 (threonyl-tRNA synthetase 1)
- TARS2 (threonyl-tRNA synthetase 2, mitochondrial)
- TARS3 (threonyl-tRNA synthetase 3)

Further genes annotated to more specific terms (33):
- SARS2 (seryl-tRNA synthetase 2, mitochondrial)
- PARS2 (prolyl-tRNA synthetase 2, mitochondrial)
- DALRD3 (DALR anticodon binding domain containing 3)
- HARS1 (histidyl-tRNA synthetase 1)
- NARS2 (asparaginyl-tRNA synthetase 2, mitochondrial)
- MARS1 (methionyl-tRNA synthetase 1)
- CARS2 (cysteinyl-tRNA synthetase 2, mitochondrial)
- QRSL1 (glutaminyl-tRNA amidotransferase subunit QRSL1)
- VARS1 (valyl-tRNA synthetase 1)
- IARS1 (isoleucyl-tRNA synthetase 1)
- FARSB (phenylalanyl-tRNA synthetase subunit beta)
- KARS1 (lysyl-tRNA synthetase 1)
- VARS2 (valyl-tRNA synthetase 2, mitochondrial)
- YARS2 (tyrosyl-tRNA synthetase 2)
- RARS2 (arginyl-tRNA synthetase 2, mitochondrial)
- LRRC47 (leucine rich repeat containing 47)
- RARS1 (arginyl-tRNA synthetase 1)
- GARS1 (glycyl-tRNA synthetase 1)
- LOC110261142 (phenylalanine--tRNA ligase beta subunit-like)
- CARS1 (cysteinyl-tRNA synthetase 1)
- LARS2 (leucyl-tRNA synthetase 2, mitochondrial)
- WARS2 (tryptophanyl tRNA synthetase 2, mitochondrial)
- DARS1 (aspartyl-tRNA synthetase 1)
- SARS1 (seryl-tRNA synthetase 1)
- GATB (glutamyl-tRNA amidotransferase subunit B)
- YARS1 (tyrosyl-tRNA synthetase 1)
- WARS1 (tryptophanyl-tRNA synthetase 1)
- MARS2 (methionyl-tRNA synthetase 2, mitochondrial)
- GATC (glutamyl-tRNA amidotransferase subunit C)
- LARS1 (leucyl-tRNA synthetase 1)
- HARS2 (histidyl-tRNA synthetase 2, mitochondrial)
- NARS1 (asparaginyl-tRNA synthetase 1)
- IARS2 (isoleucyl-tRNA synthetase 2, mitochondrial)
